Organism: Homo sapiens
Source: miEAA, GO Annotations indirect mature

microRNAs (1345):
hsa-miR-185-5p, hsa-miR-4772-3p, hsa-miR-4306, hsa-miR-491-5p, hsa-miR-4739, hsa-miR-1303, hsa-miR-4681, hsa-miR-2117, hsa-miR-155-3p, hsa-miR-4494, hsa-miR-1265, hsa-let-7c-5p, hsa-miR-499a-5p, hsa-miR-1255b-5p, hsa-miR-4799-3p, hsa-miR-450a-2-3p, hsa-miR-30d-5p, hsa-miR-432-3p, hsa-miR-802, hsa-miR-3646, hsa-miR-665, hsa-miR-8063, hsa-miR-4796-3p, hsa-miR-4753-3p, hsa-miR-6133,
hsa-miR-4297, hsa-miR-370-5p, hsa-miR-6748-3p, hsa-miR-6512-5p, hsa-miR-4513, hsa-miR-4509, hsa-miR-4701-5p, hsa-miR-4329, hsa-miR-605-3p, hsa-miR-132-3p, hsa-miR-320b, hsa-miR-6732-5p, hsa-miR-199a-3p, hsa-miR-193b-3p, hsa-miR-1281, hsa-miR-6756-3p, hsa-miR-203a-5p, hsa-miR-30c-1-3p, hsa-miR-4704-3p, hsa-miR-4316, hsa-miR-545-3p, hsa-miR-5196-5p, hsa-miR-5579-3p, hsa-miR-1182, hsa-miR-1470,
hsa-miR-4770, hsa-miR-4706, hsa-miR-548ay-3p, hsa-miR-4768-3p, hsa-miR-664b-3p, hsa-miR-4708-5p, hsa-miR-3152-5p, hsa-miR-890, hsa-miR-4493, hsa-miR-4257, hsa-miR-219b-3p, hsa-miR-5003-5p, hsa-miR-3157-5p, hsa-miR-101-3p, hsa-miR-3175, hsa-miR-6780b-5p, hsa-miR-216b-3p, hsa-miR-6845-3p, hsa-miR-483-3p, hsa-miR-3689c, hsa-miR-3612, hsa-miR-378a-3p, hsa-miR-6831-5p, hsa-miR-5703, hsa-miR-384,
hsa-miR-873-3p, hsa-miR-27a-3p, hsa-miR-6825-5p, hsa-miR-4715-3p, hsa-miR-1260a, hsa-miR-4301, hsa-miR-5590-5p, hsa-miR-3925-5p, hsa-miR-6882-5p, hsa-miR-145-5p, hsa-miR-1306-5p, hsa-miR-7153-5p, hsa-miR-6787-5p, hsa-miR-4680-5p, hsa-miR-216b-5p, hsa-miR-6504-3p, hsa-miR-5189-5p, hsa-miR-103a-3p, hsa-miR-4277, hsa-miR-139-5p, hsa-miR-23b-5p, hsa-miR-1180-3p, hsa-miR-526a-5p, hsa-miR-638, hsa-miR-574-5p,
hsa-miR-3136-5p, hsa-miR-32-5p, hsa-miR-7-5p, hsa-miR-584-5p, hsa-miR-195-5p, hsa-miR-6845-5p, hsa-miR-4510, hsa-miR-7108-5p, hsa-miR-3945, hsa-miR-99a-3p, hsa-miR-636, hsa-miR-6744-3p, hsa-miR-203a-3p, hsa-miR-30c-5p, hsa-miR-518e-5p, hsa-miR-4723-3p, hsa-miR-4310, hsa-miR-7854-3p, hsa-miR-4781-5p, hsa-miR-4476, hsa-miR-4430, hsa-miR-4287, hsa-miR-6789-3p, hsa-miR-129-5p, hsa-miR-6893-5p,
hsa-miR-519a-3p, hsa-miR-548x-5p, hsa-miR-6881-5p, hsa-miR-4428, hsa-miR-6080, hsa-miR-4524b-5p, hsa-miR-4743-5p, hsa-miR-8080, hsa-miR-4271, hsa-miR-4667-5p, hsa-miR-6846-3p, hsa-miR-3150b-3p, hsa-miR-6870-3p, hsa-miR-4776-3p, hsa-miR-30b-3p, hsa-miR-6762-5p, hsa-miR-146b-5p, hsa-miR-513a-5p, hsa-miR-3177-3p, hsa-miR-548aq-3p, hsa-miR-1225-3p, hsa-miR-520d-5p, hsa-miR-124-3p, hsa-miR-30c-2-3p, hsa-miR-2116-3p,
hsa-miR-181b-3p, hsa-miR-3127-3p, hsa-miR-4485-5p, hsa-miR-3622b-5p, hsa-miR-4782-5p, hsa-miR-203b-3p, hsa-miR-621, hsa-miR-195-3p, hsa-miR-4432, hsa-miR-3662, hsa-miR-188-3p, hsa-miR-526b-5p, hsa-miR-6826-3p, hsa-miR-216a-3p, hsa-miR-4701-3p, hsa-miR-212-5p, hsa-miR-4272, hsa-miR-1260b, hsa-miR-222-3p, hsa-miR-7847-3p, hsa-miR-1825, hsa-miR-511-3p, hsa-miR-186-5p, hsa-miR-371b-3p, hsa-miR-144-3p,
hsa-miR-6754-5p, hsa-miR-6126, hsa-miR-1285-3p, hsa-miR-6764-5p, hsa-miR-181a-5p, hsa-miR-5586-3p, hsa-miR-607, hsa-miR-4689, hsa-miR-633, hsa-miR-204-3p, hsa-miR-20a-3p, hsa-miR-6715a-3p, hsa-miR-338-5p, hsa-miR-33a-5p, hsa-miR-4668-3p, hsa-miR-6776-3p, hsa-miR-338-3p, hsa-miR-6805-5p, hsa-miR-526b-3p, hsa-miR-7111-3p, hsa-miR-6838-5p, hsa-miR-3126-5p, hsa-miR-574-3p, hsa-miR-6871-5p, hsa-miR-30a-3p,
hsa-miR-2392, hsa-miR-140-5p, hsa-miR-197-3p, hsa-miR-7160-5p, hsa-miR-663b, hsa-miR-4758-3p, hsa-miR-298, hsa-miR-205-5p, hsa-miR-1248, hsa-miR-6855-3p, hsa-miR-1304-3p, hsa-let-7b-5p, hsa-miR-6780a-5p, hsa-miR-548ah-5p, hsa-miR-19b-3p, hsa-miR-877-3p, hsa-miR-3130-3p, hsa-miR-8057, hsa-miR-4667-3p, hsa-miR-141-3p, hsa-miR-4323, hsa-miR-6778-3p, hsa-miR-4658, hsa-miR-25-5p, hsa-miR-5692c,
hsa-miR-378g, hsa-miR-548c-3p, hsa-miR-6879-5p, hsa-miR-550a-3p, hsa-miR-335-5p, hsa-miR-7977, hsa-miR-6834-5p, hsa-miR-1255a, hsa-miR-548m, hsa-miR-6867-3p, hsa-miR-770-5p, hsa-miR-6769b-3p, hsa-miR-7108-3p, hsa-miR-8085, hsa-miR-6848-5p, hsa-miR-6808-5p, hsa-miR-4501, hsa-miR-24-3p, hsa-miR-6851-5p, hsa-miR-3130-5p, hsa-miR-4304, hsa-miR-6733-5p, hsa-miR-548u, hsa-miR-6867-5p, hsa-let-7f-5p,
hsa-miR-6809-3p, hsa-miR-5683, hsa-miR-4659b-5p, hsa-miR-4434, hsa-miR-503-5p, hsa-miR-224-5p, hsa-miR-6817-5p, hsa-miR-561-5p, hsa-miR-9-3p, hsa-miR-3620-3p, hsa-miR-1295a, hsa-miR-4789-5p, hsa-miR-4786-3p, hsa-miR-512-3p, hsa-miR-139-3p, hsa-miR-15a-5p, hsa-miR-6868-5p, hsa-miR-1207-5p, hsa-miR-582-5p, hsa-miR-1277-5p, hsa-miR-6824-5p, hsa-miR-29a-5p, hsa-miR-5692b, hsa-miR-193b-5p, hsa-miR-527,
hsa-miR-410-3p, hsa-miR-520g-3p, hsa-miR-3134, hsa-miR-548as-3p, hsa-miR-499a-3p, hsa-miR-585-5p, hsa-miR-6730-3p, hsa-miR-889-5p, hsa-miR-142-5p, hsa-miR-629-3p, hsa-miR-675-5p, hsa-miR-34b-3p, hsa-miR-6777-3p, hsa-miR-7515, hsa-miR-650, hsa-miR-634, hsa-miR-5690, hsa-miR-369-3p, hsa-miR-6727-3p, hsa-miR-1227-3p, hsa-miR-671-5p, hsa-miR-6822-3p, hsa-miR-6742-5p, hsa-miR-5089-3p, hsa-miR-4753-5p,
hsa-miR-4785, hsa-miR-493-3p, hsa-miR-212-3p, hsa-miR-6734-3p, hsa-miR-6886-3p, hsa-miR-4764-5p, hsa-miR-191-5p, hsa-miR-448, hsa-miR-15a-3p, hsa-miR-6507-5p, hsa-miR-4725-3p, hsa-miR-6814-5p, hsa-miR-876-5p, hsa-miR-107, hsa-miR-190b-5p, hsa-miR-567, hsa-miR-6794-5p, hsa-miR-4519, hsa-miR-153-5p, hsa-miR-548aa, hsa-miR-487a-3p, hsa-miR-299-5p, hsa-miR-606, hsa-miR-1266-5p, hsa-miR-6089,
hsa-miR-3927-5p, hsa-miR-4790-5p, hsa-miR-7843-3p, hsa-miR-5586-5p, hsa-miR-5195-3p, hsa-miR-6832-5p, hsa-miR-6836-3p, hsa-miR-508-5p, hsa-miR-4471, hsa-miR-4441, hsa-miR-429, hsa-miR-6894-5p, hsa-miR-550b-2-5p, hsa-miR-26a-1-3p, hsa-miR-5707, hsa-miR-7973, hsa-miR-3621, hsa-miR-32-3p, hsa-miR-3121-3p, hsa-miR-4695-5p, hsa-miR-590-5p, hsa-miR-660-3p, hsa-miR-1251-3p, hsa-miR-6860, hsa-miR-4311,
hsa-miR-155-5p, hsa-miR-372-5p, hsa-miR-6735-5p, hsa-miR-224-3p, hsa-miR-301a-3p, hsa-miR-494-3p, hsa-miR-3144-3p, hsa-miR-6763-5p, hsa-miR-548ah-3p, hsa-miR-4274, hsa-miR-1304-5p, hsa-miR-134-5p, hsa-miR-1252-5p, hsa-miR-764, hsa-miR-3129-5p, hsa-miR-208b-5p, hsa-miR-6783-5p, hsa-miR-6871-3p, hsa-miR-1200, hsa-miR-6513-3p, hsa-miR-3937, hsa-miR-5088-3p, hsa-miR-323b-3p, hsa-miR-1290, hsa-miR-942-3p,
hsa-miR-6839-5p, hsa-miR-3679-5p, hsa-miR-548ae-3p, hsa-miR-34a-3p, hsa-miR-1238-3p, hsa-miR-513a-3p, hsa-miR-495-3p, hsa-miR-3161, hsa-miR-664a-3p, hsa-miR-6872-3p, hsa-miR-3140-5p, hsa-miR-573, hsa-miR-663a, hsa-miR-1913, hsa-miR-4717-5p, hsa-miR-3605-5p, hsa-miR-6736-3p, hsa-miR-1253, hsa-miR-6779-3p, hsa-miR-769-5p, hsa-miR-199b-5p, hsa-miR-4672, hsa-miR-6511a-5p, hsa-miR-4514, hsa-miR-450a-1-3p,
hsa-miR-92b-3p, hsa-miR-129-2-3p, hsa-miR-302e, hsa-miR-182-5p, hsa-miR-6516-5p, hsa-miR-6761-5p, hsa-miR-5582-5p, hsa-miR-769-3p, hsa-miR-885-3p, hsa-miR-200b-3p, hsa-miR-656-3p, hsa-miR-4302, hsa-miR-493-5p, hsa-miR-1321, hsa-miR-599, hsa-miR-4477b, hsa-miR-5581-5p, hsa-miR-365b-3p, hsa-miR-4791, hsa-miR-548t-3p, hsa-miR-3913-5p, hsa-miR-548o-3p, hsa-miR-4435, hsa-miR-3614-3p, hsa-miR-17-3p,
hsa-miR-548t-5p, hsa-miR-4692, hsa-miR-29c-3p, hsa-miR-30e-3p, hsa-miR-641, hsa-miR-5584-3p, hsa-miR-3714, hsa-miR-6124, hsa-miR-3123, hsa-miR-548av-3p, hsa-miR-7855-5p, hsa-miR-6732-3p, hsa-miR-20a-5p, hsa-miR-4478, hsa-miR-3680-3p, hsa-miR-3183, hsa-miR-34c-5p, hsa-miR-7158-3p, hsa-miR-215-5p, hsa-miR-5696, hsa-miR-6499-3p, hsa-miR-150-3p, hsa-miR-4530, hsa-miR-125a-3p, hsa-miR-105-5p,
hsa-miR-3168, hsa-miR-154-3p, hsa-miR-520a-3p, hsa-miR-3122, hsa-miR-519d-3p, hsa-miR-5704, hsa-miR-625-3p, hsa-miR-3613-3p, hsa-miR-520e-3p, hsa-miR-28-5p, hsa-miR-513b-5p, hsa-miR-3167, hsa-miR-3157-3p, hsa-miR-4778-3p, hsa-miR-1228-3p, hsa-miR-513c-5p, hsa-miR-3617-5p, hsa-miR-378a-5p, hsa-miR-1288-5p, hsa-miR-6509-3p, hsa-miR-6720-5p, hsa-miR-939-3p, hsa-miR-6878-5p, hsa-miR-17-5p, hsa-miR-6831-3p,
hsa-miR-519a-5p, hsa-miR-4465, hsa-miR-215-3p, hsa-miR-3151-5p, hsa-miR-3975, hsa-miR-18a-5p, hsa-miR-208a-3p, hsa-miR-3065-5p, hsa-miR-7159-5p, hsa-miR-1910-5p, hsa-miR-7976, hsa-miR-642a-3p, hsa-miR-4294, hsa-miR-6506-5p, hsa-miR-3617-3p, hsa-miR-646, hsa-miR-4524b-3p, hsa-miR-1244, hsa-miR-6889-5p, hsa-miR-6795-3p, hsa-miR-4487, hsa-miR-26b-5p, hsa-miR-4475, hsa-miR-6883-5p, hsa-miR-154-5p,
hsa-miR-3064-3p, hsa-miR-4646-5p, hsa-miR-4536-5p, hsa-miR-495-5p, hsa-miR-3941, hsa-miR-548k, hsa-miR-6509-5p, hsa-miR-3619-5p, hsa-miR-4486, hsa-miR-5702, hsa-miR-5000-5p, hsa-miR-4500, hsa-miR-4685-3p, hsa-miR-4258, hsa-miR-3192-5p, hsa-miR-186-3p, hsa-miR-4439, hsa-miR-8059, hsa-miR-1827, hsa-miR-22-3p, hsa-miR-183-3p, hsa-miR-3163, hsa-miR-33a-3p, hsa-miR-4693-3p, hsa-miR-4295,
hsa-miR-4691-5p, hsa-miR-647, hsa-miR-7844-5p, hsa-miR-4516, hsa-miR-4769-3p, hsa-miR-6088, hsa-miR-106b-5p, hsa-miR-7843-5p, hsa-miR-20b-5p, hsa-miR-504-3p, hsa-miR-455-3p, hsa-miR-7845-5p, hsa-miR-4307, hsa-miR-4742-3p, hsa-miR-340-5p, hsa-miR-6806-3p, hsa-miR-324-5p, hsa-miR-580-3p, hsa-miR-3606-3p, hsa-miR-4793-3p, hsa-miR-8062, hsa-miR-7150, hsa-miR-26a-2-3p, hsa-miR-4463, hsa-miR-6799-3p,
hsa-miR-6840-3p, hsa-miR-548l, hsa-miR-6884-3p, hsa-miR-367-3p, hsa-miR-514b-5p, hsa-miR-19a-3p, hsa-miR-3189-3p, hsa-miR-106b-3p, hsa-miR-371b-5p, hsa-miR-590-3p, hsa-miR-106a-5p, hsa-miR-125b-5p, hsa-miR-520d-3p, hsa-miR-8070, hsa-miR-6838-3p, hsa-miR-16-1-3p, hsa-miR-1305, hsa-miR-425-5p, hsa-miR-1249-5p, hsa-miR-4710, hsa-miR-5697, hsa-miR-1915-3p, hsa-miR-506-3p, hsa-miR-153-3p, hsa-miR-3913-3p,
hsa-miR-3154, hsa-miR-6752-3p, hsa-miR-618, hsa-miR-3179, hsa-miR-6777-5p, hsa-miR-4278, hsa-miR-4795-5p, hsa-miR-4690-5p, hsa-miR-6515-3p, hsa-miR-718, hsa-miR-1287-5p, hsa-miR-5693, hsa-miR-4539, hsa-miR-3940-5p, hsa-miR-578, hsa-miR-6774-3p, hsa-miR-3689b-3p, hsa-miR-4422, hsa-miR-6799-5p, hsa-miR-3611, hsa-miR-6875-3p, hsa-miR-4638-5p, hsa-miR-4421, hsa-miR-1178-3p, hsa-miR-21-5p,
hsa-miR-3681-3p, hsa-miR-4720-5p, hsa-miR-668-3p, hsa-miR-4698, hsa-miR-377-5p, hsa-miR-582-3p, hsa-miR-548e-3p, hsa-miR-642a-5p, hsa-miR-3936, hsa-miR-4650-3p, hsa-miR-6878-3p, hsa-miR-198, hsa-miR-326, hsa-miR-5787, hsa-miR-337-3p, hsa-miR-302d-3p, hsa-miR-585-3p, hsa-miR-194-5p, hsa-miR-519b-3p, hsa-miR-6083, hsa-miR-6875-5p, hsa-miR-4659a-5p, hsa-miR-6781-5p, hsa-miR-6880-5p, hsa-miR-4767,
hsa-miR-4448, hsa-miR-511-5p, hsa-miR-4779, hsa-miR-4477a, hsa-miR-3144-5p, hsa-miR-885-5p, hsa-miR-6765-5p, hsa-miR-6739-5p, hsa-miR-519c-3p, hsa-miR-1273h-5p, hsa-miR-548au-3p, hsa-miR-4659b-3p, hsa-miR-6782-5p, hsa-miR-222-5p, hsa-miR-423-5p, hsa-miR-302f, hsa-miR-6852-5p, hsa-miR-6758-3p, hsa-miR-4504, hsa-miR-143-5p, hsa-miR-7151-3p, hsa-miR-99b-3p, hsa-miR-4656, hsa-miR-4723-5p, hsa-miR-7-1-3p,
hsa-miR-4721, hsa-miR-3150a-3p, hsa-miR-6888-5p, hsa-miR-6892-3p, hsa-miR-520h, hsa-miR-2110, hsa-miR-6740-5p, hsa-miR-148a-3p, hsa-miR-602, hsa-miR-376a-5p, hsa-miR-329-3p, hsa-miR-1193, hsa-miR-451b, hsa-miR-3145-3p, hsa-miR-766-3p, hsa-miR-4635, hsa-miR-4467, hsa-miR-652-3p, hsa-miR-374b-5p, hsa-miR-6813-5p, hsa-miR-498-5p, hsa-miR-4643, hsa-miR-1914-5p, hsa-miR-301a-5p, hsa-miR-3194-3p,
hsa-miR-4470, hsa-miR-548f-5p, hsa-miR-3187-3p, hsa-miR-3173-5p, hsa-miR-6864-5p, hsa-miR-149-3p, hsa-miR-7856-5p, hsa-miR-4761-3p, hsa-miR-130b-3p, hsa-miR-324-3p, hsa-miR-6789-5p, hsa-miR-1292-3p, hsa-miR-218-5p, hsa-miR-6849-3p, hsa-miR-551b-5p, hsa-miR-548am-3p, hsa-miR-92a-3p, hsa-miR-3188, hsa-miR-548av-5p, hsa-miR-548ac, hsa-miR-130a-5p, hsa-miR-8089, hsa-miR-217-5p, hsa-miR-5581-3p, hsa-miR-4482-5p,
hsa-miR-761, hsa-miR-346, hsa-miR-3973, hsa-miR-652-5p, hsa-miR-489-3p, hsa-miR-3155b, hsa-miR-4436b-3p, hsa-miR-4733-5p, hsa-miR-6130, hsa-miR-6792-3p, hsa-miR-4741, hsa-miR-6129, hsa-miR-524-5p, hsa-let-7i-5p, hsa-miR-3127-5p, hsa-miR-221-5p, hsa-miR-4797-5p, hsa-miR-4757-5p, hsa-miR-6069, hsa-miR-935, hsa-miR-548aj-5p, hsa-miR-4436a, hsa-miR-519b-5p, hsa-miR-140-3p, hsa-miR-320a-3p,
hsa-miR-548s, hsa-miR-1233-3p, hsa-miR-3692-3p, hsa-miR-4433a-3p, hsa-miR-1-3p, hsa-miR-1267, hsa-miR-3927-3p, hsa-miR-4786-5p, hsa-miR-185-3p, hsa-miR-4251, hsa-miR-670-3p, hsa-miR-6127, hsa-miR-4267, hsa-miR-1307-3p, hsa-miR-888-5p, hsa-miR-3153, hsa-miR-548h-3p, hsa-miR-122-5p, hsa-miR-127-5p, hsa-miR-6865-5p, hsa-miR-6082, hsa-miR-6770-3p, hsa-miR-6808-3p, hsa-miR-6513-5p, hsa-miR-3929,
hsa-miR-4663, hsa-miR-1296-3p, hsa-miR-3689a-3p, hsa-miR-4657, hsa-miR-548at-5p, hsa-miR-6086, hsa-miR-6796-3p, hsa-miR-6810-5p, hsa-miR-26a-5p, hsa-miR-4524a-3p, hsa-miR-6893-3p, hsa-miR-4436b-5p, hsa-miR-4469, hsa-miR-373-5p, hsa-miR-378j, hsa-let-7b-3p, hsa-miR-3201, hsa-miR-555, hsa-miR-16-2-3p, hsa-miR-4744, hsa-miR-759, hsa-miR-3659, hsa-miR-4644, hsa-miR-450b-5p, hsa-miR-1908-5p,
hsa-miR-6796-5p, hsa-miR-4639-3p, hsa-miR-3118, hsa-miR-520c-3p, hsa-miR-6883-3p, hsa-miR-181b-2-3p, hsa-miR-583, hsa-miR-6077, hsa-miR-8081, hsa-miR-4474-3p, hsa-miR-7112-3p, hsa-miR-3672, hsa-miR-4286, hsa-miR-382-5p, hsa-miR-4261, hsa-miR-6864-3p, hsa-miR-29a-3p, hsa-miR-548x-3p, hsa-miR-129-1-3p, hsa-miR-200c-3p, hsa-miR-6859-5p, hsa-miR-3926, hsa-miR-3148, hsa-miR-7853-5p, hsa-miR-4263,
hsa-miR-92a-1-5p, hsa-miR-5193, hsa-miR-7113-3p, hsa-miR-208b-3p, hsa-miR-2276-3p, hsa-miR-4802-3p, hsa-miR-1301-3p, hsa-miR-5698, hsa-miR-133a-3p, hsa-miR-494-5p, hsa-miR-6740-3p, hsa-miR-3616-3p, hsa-miR-3657, hsa-miR-4326, hsa-miR-760, hsa-miR-4452, hsa-miR-4696, hsa-miR-101-5p, hsa-miR-744-5p, hsa-miR-6721-5p, hsa-miR-1468-3p, hsa-miR-548az-3p, hsa-miR-6849-5p, hsa-miR-449b-3p, hsa-miR-486-3p,
hsa-miR-3922-5p, hsa-miR-3135b, hsa-miR-8076, hsa-miR-6743-5p, hsa-miR-422a, hsa-miR-4707-5p, hsa-miR-596, hsa-miR-4716-5p, hsa-miR-6741-3p, hsa-miR-6870-5p, hsa-miR-6857-5p, hsa-miR-302a-3p, hsa-miR-6780a-3p, hsa-let-7a-2-3p, hsa-miR-588, hsa-miR-5582-3p, hsa-miR-5000-3p, hsa-miR-587, hsa-miR-208a-5p, hsa-miR-1237-3p, hsa-miR-18b-3p, hsa-miR-1229-3p, hsa-miR-502-3p, hsa-miR-4328, hsa-miR-520b-3p,
hsa-miR-365a-3p, hsa-miR-3924, hsa-miR-4719, hsa-miR-128-3p, hsa-miR-10a-5p, hsa-miR-616-5p, hsa-miR-29b-3p, hsa-miR-576-3p, hsa-miR-4273, hsa-miR-330-5p, hsa-miR-3174, hsa-miR-4446-5p, hsa-miR-152-3p, hsa-miR-570-3p, hsa-miR-219a-1-3p, hsa-miR-4666b, hsa-miR-542-5p, hsa-miR-6512-3p, hsa-miR-7110-3p, hsa-miR-93-3p, hsa-miR-552-3p, hsa-miR-4254, hsa-miR-3666, hsa-miR-6734-5p, hsa-miR-3689d,
hsa-miR-4695-3p, hsa-miR-4659a-3p, hsa-miR-6846-5p, hsa-miR-15b-5p, hsa-miR-5011-3p, hsa-miR-4499, hsa-miR-302c-5p, hsa-miR-6783-3p, hsa-miR-4636, hsa-miR-4290, hsa-miR-1243, hsa-miR-7106-5p, hsa-miR-4284, hsa-miR-3202, hsa-miR-4298, hsa-miR-3928-5p, hsa-miR-542-3p, hsa-miR-3916, hsa-miR-539-5p, hsa-miR-3691-3p, hsa-miR-4683, hsa-miR-3681-5p, hsa-miR-6722-5p, hsa-miR-10b-5p, hsa-miR-4728-5p,
hsa-miR-744-3p, hsa-miR-4762-5p, hsa-miR-6500-3p, hsa-miR-625-5p, hsa-miR-190a-3p, hsa-miR-4731-5p, hsa-miR-7113-5p, hsa-miR-150-5p, hsa-miR-3116, hsa-miR-146a-5p, hsa-miR-1343-5p, hsa-miR-6731-3p, hsa-miR-8054, hsa-miR-6791-3p, hsa-miR-576-5p, hsa-miR-484, hsa-miR-342-5p, hsa-miR-4324, hsa-miR-1224-3p, hsa-miR-548p, hsa-miR-6134, hsa-miR-138-5p, hsa-miR-4760-3p, hsa-miR-2276-5p, hsa-miR-183-5p,
hsa-miR-4524a-5p, hsa-miR-5187-5p, hsa-miR-3128, hsa-miR-3160-3p, hsa-miR-921, hsa-miR-561-3p, hsa-miR-518f-5p, hsa-miR-5571-5p, hsa-miR-518a-5p, hsa-miR-544b, hsa-miR-202-5p, hsa-miR-18a-3p, hsa-miR-301b-3p, hsa-miR-512-5p, hsa-miR-3919, hsa-miR-2681-5p, hsa-miR-548g-5p, hsa-miR-4533, hsa-miR-6858-5p, hsa-miR-627-3p, hsa-miR-7157-5p, hsa-miR-523-5p, hsa-miR-3143, hsa-miR-1302, hsa-miR-4733-3p,
hsa-miR-5589-5p, hsa-miR-3663-3p, hsa-miR-4279, hsa-miR-1-5p, hsa-miR-3618, hsa-miR-92a-2-5p, hsa-miR-1275, hsa-miR-372-3p, hsa-miR-4276, hsa-miR-9500, hsa-miR-4756-5p, hsa-miR-323a-3p, hsa-miR-3159, hsa-miR-211-5p, hsa-miR-522-5p, hsa-miR-2861, hsa-miR-6797-5p, hsa-miR-93-5p, hsa-miR-31-5p, hsa-miR-3914, hsa-miR-6862-5p, hsa-miR-302c-3p, hsa-miR-6786-3p, hsa-miR-548d-3p, hsa-miR-27b-3p,
hsa-miR-6501-3p, hsa-miR-3125, hsa-miR-421, hsa-miR-5579-5p, hsa-miR-219b-5p, hsa-miR-1292-5p, hsa-miR-676-5p, hsa-miR-939-5p, hsa-miR-502-5p, hsa-miR-3920, hsa-miR-4713-5p, hsa-miR-4649-3p, hsa-miR-4722-5p, hsa-miR-548at-3p, hsa-miR-8077, hsa-miR-6810-3p, hsa-miR-4425, hsa-miR-3934-5p, hsa-miR-4666a-5p, hsa-miR-888-3p, hsa-miR-4270, hsa-miR-296-5p, hsa-miR-7846-3p, hsa-miR-6742-3p, hsa-miR-767-5p,
hsa-miR-504-5p, hsa-miR-874-3p, hsa-miR-200c-5p, hsa-miR-329-5p, hsa-miR-449a, hsa-miR-122b-3p, hsa-miR-193a-3p, hsa-let-7c-3p, hsa-miR-522-3p, hsa-miR-6820-5p, hsa-miR-4755-5p, hsa-miR-4755-3p, hsa-miR-543, hsa-miR-485-5p, hsa-miR-331-3p, hsa-miR-1910-3p, hsa-miR-483-5p, hsa-miR-532-5p, hsa-miR-187-3p, hsa-miR-4747-5p, hsa-miR-4490, hsa-miR-486-5p, hsa-miR-146b-3p, hsa-miR-205-3p, hsa-miR-4314,
hsa-miR-1276, hsa-miR-8485, hsa-miR-1343-3p, hsa-miR-6835-3p, hsa-miR-335-3p, hsa-miR-944, hsa-miR-1261, hsa-miR-454-5p, hsa-miR-4716-3p, hsa-miR-136-5p, hsa-miR-6817-3p, hsa-miR-1227-5p, hsa-miR-5195-5p, hsa-miR-4320, hsa-miR-8073, hsa-miR-8066, hsa-miR-548f-3p, hsa-miR-23a-5p, hsa-miR-3682-3p, hsa-miR-6859-3p, hsa-miR-4762-3p, hsa-miR-4712-3p, hsa-miR-383-3p, hsa-miR-5589-3p, hsa-miR-137-3p,
hsa-miR-4703-3p, hsa-miR-8087, hsa-miR-5684, hsa-miR-3192-3p, hsa-miR-603, hsa-miR-6827-3p, hsa-miR-4771, hsa-miR-4491, hsa-miR-5699-3p, hsa-miR-6830-5p, hsa-miR-548ar-3p, hsa-miR-505-3p, hsa-miR-4315, hsa-miR-4457, hsa-miR-4736, hsa-miR-3667-3p, hsa-miR-3925-3p, hsa-miR-199b-3p, hsa-miR-373-3p, hsa-miR-892c-5p, hsa-miR-4777-5p, hsa-miR-3158-5p, hsa-miR-4253, hsa-miR-6779-5p, hsa-miR-5190,
hsa-miR-214-3p, hsa-miR-320e, hsa-miR-6874-3p, hsa-miR-4691-3p, hsa-miR-545-5p, hsa-miR-922, hsa-miR-7161-5p, hsa-miR-1251-5p, hsa-miR-1262, hsa-miR-34a-5p, hsa-miR-4774-3p, hsa-miR-30d-3p, hsa-miR-371a-5p, hsa-miR-6857-3p, hsa-miR-6832-3p, hsa-miR-5010-5p, hsa-miR-4495, hsa-miR-5003-3p, hsa-miR-6885-3p, hsa-miR-6853-5p, hsa-miR-4688, hsa-miR-6128, hsa-miR-196a-5p, hsa-miR-6842-3p, hsa-miR-4458,
hsa-miR-6776-5p, hsa-miR-1279, hsa-miR-1185-5p, hsa-miR-5588-5p, hsa-miR-5089-5p, hsa-miR-1287-3p, hsa-miR-297, hsa-miR-3529-3p, hsa-miR-4784, hsa-miR-4632-5p, hsa-miR-148b-5p, hsa-miR-605-5p, hsa-miR-194-3p, hsa-miR-342-3p, hsa-let-7d-5p, hsa-miR-6753-5p, hsa-miR-4525, hsa-miR-518d-5p, hsa-miR-619-3p, hsa-miR-938, hsa-miR-877-5p, hsa-miR-5680, hsa-miR-6868-3p, hsa-miR-513c-3p, hsa-miR-2467-3p,
hsa-miR-181c-5p, hsa-miR-2467-5p, hsa-miR-4308, hsa-miR-363-3p, hsa-miR-548aw, hsa-miR-4252, hsa-miR-499b-3p, hsa-miR-519c-5p, hsa-miR-492, hsa-miR-130a-3p, hsa-miR-5590-3p, hsa-miR-589-5p, hsa-miR-5688, hsa-miR-151a-3p, hsa-miR-4665-5p, hsa-miR-128-1-5p, hsa-miR-200a-3p, hsa-miR-4505, hsa-miR-424-5p, hsa-miR-3156-3p, hsa-miR-3187-5p, hsa-miR-7154-3p, hsa-miR-1323, hsa-miR-6785-5p, hsa-miR-648,
hsa-miR-196a-3p, hsa-miR-765, hsa-miR-362-3p, hsa-miR-3155a, hsa-miR-558, hsa-miR-548ap-3p, hsa-miR-5186, hsa-miR-449b-5p, hsa-miR-6747-3p, hsa-miR-133a-5p, hsa-miR-151a-5p, hsa-miR-1268a, hsa-miR-125b-2-3p, hsa-miR-548a-3p, hsa-miR-128-2-5p, hsa-miR-6790-5p, hsa-let-7g-3p, hsa-miR-766-5p, hsa-miR-4669, hsa-miR-4722-3p, hsa-miR-221-3p, hsa-miR-5682, hsa-miR-4438, hsa-miR-3910, hsa-miR-3942-3p,
hsa-miR-1226-3p, hsa-let-7e-5p, hsa-miR-4668-5p, hsa-miR-1296-5p, hsa-miR-214-5p, hsa-miR-30e-5p, hsa-miR-6768-5p, hsa-miR-4472, hsa-miR-5580-3p, hsa-miR-1203, hsa-miR-6773-3p, hsa-miR-199a-5p, hsa-miR-6815-5p, hsa-miR-3133, hsa-miR-6736-5p, hsa-miR-1226-5p, hsa-miR-6787-3p, hsa-miR-375-3p, hsa-miR-658, hsa-miR-7152-5p, hsa-miR-4664-5p, hsa-miR-6760-3p, hsa-miR-6801-3p, hsa-miR-3658, hsa-miR-887-5p,
hsa-miR-1976, hsa-let-7g-5p, hsa-miR-6768-3p, hsa-miR-497-5p, hsa-miR-3671, hsa-miR-6788-5p, hsa-miR-4447, hsa-miR-30b-5p, hsa-miR-651-3p, hsa-miR-520c-5p, hsa-miR-299-3p, hsa-miR-3685, hsa-miR-6869-5p, hsa-miR-4763-3p, hsa-miR-525-5p, hsa-miR-376c-3p, hsa-miR-106a-3p, hsa-miR-4749-5p, hsa-miR-1268b, hsa-miR-6873-3p, hsa-miR-4756-3p, hsa-miR-7156-5p, hsa-miR-377-3p, hsa-miR-6887-3p, hsa-miR-2355-5p,
hsa-miR-95-5p, hsa-miR-612, hsa-miR-6890-3p, hsa-miR-340-3p, hsa-miR-25-3p, hsa-miR-5706, hsa-miR-6833-3p, hsa-miR-4712-5p, hsa-miR-4729, hsa-miR-3652, hsa-miR-505-5p, hsa-miR-891a-3p, hsa-miR-411-5p, hsa-miR-6797-3p, hsa-miR-7111-5p, hsa-miR-16-5p, hsa-miR-1297, hsa-miR-143-3p, hsa-miR-532-3p, hsa-miR-6805-3p, hsa-miR-466, hsa-miR-192-5p, hsa-miR-3616-5p, hsa-miR-3190-5p, hsa-miR-7-2-3p,
hsa-miR-4420, hsa-miR-4283, hsa-miR-4789-3p, hsa-miR-3609, hsa-miR-130b-5p, hsa-miR-200a-5p, hsa-miR-6876-5p, hsa-miR-181b-5p, hsa-miR-7153-3p, hsa-miR-184, hsa-miR-196b-5p, hsa-miR-223-5p, hsa-miR-548z, hsa-miR-4653-3p, hsa-miR-941, hsa-miR-23a-3p, hsa-miR-552-5p, hsa-miR-374a-5p, hsa-miR-642b-3p, hsa-miR-216a-5p, hsa-miR-23b-3p, hsa-miR-1250-3p, hsa-miR-6076, hsa-miR-936, hsa-miR-132-5p,
hsa-miR-3185, hsa-miR-940, hsa-miR-655-5p, hsa-miR-6074, hsa-miR-3670, hsa-miR-619-5p, hsa-miR-6775-5p, hsa-miR-6735-3p, hsa-miR-548bb-3p, hsa-miR-149-5p, hsa-miR-6131, hsa-miR-6881-3p, hsa-miR-3124-3p, hsa-miR-518c-5p, hsa-miR-6749-3p, hsa-miR-6826-5p, hsa-miR-6884-5p, hsa-miR-5011-5p, hsa-miR-5691, hsa-miR-4799-5p, hsa-miR-370-3p, hsa-miR-4537, hsa-miR-6829-3p, hsa-miR-4768-5p, hsa-miR-30a-5p,
hsa-miR-579-3p, hsa-miR-6085, hsa-miR-6770-5p, hsa-miR-5100, hsa-miR-451a, hsa-miR-548az-5p, hsa-miR-4687-5p, hsa-miR-615-3p, hsa-miR-3918, hsa-miR-548aj-3p, hsa-miR-21-3p, hsa-miR-302b-3p, hsa-miR-148a-5p, hsa-miR-3064-5p, hsa-miR-518c-3p, hsa-miR-4531, hsa-let-7a-5p, hsa-miR-6746-3p, hsa-miR-520a-5p, hsa-miR-5090, hsa-miR-548n, hsa-miR-6807-5p, hsa-miR-5006-3p, hsa-miR-4675, hsa-miR-548j-3p,
hsa-miR-873-5p, hsa-miR-4684-3p, hsa-miR-4282, hsa-miR-454-3p, hsa-miR-92b-5p, hsa-miR-562, hsa-miR-4751, hsa-miR-204-5p, hsa-miR-1294, hsa-miR-33b-5p, hsa-miR-296-3p, hsa-miR-581, hsa-miR-2278, hsa-miR-4700-5p, hsa-miR-330-3p, hsa-miR-1263, hsa-miR-3152-3p, hsa-miR-4700-3p, hsa-miR-6731-5p, hsa-miR-98-5p

microRNA set: regulation of protein stability (GO:0031647)
